Organism: Homo sapiens
Source: Harmonizome dataset PFOCR Pathway Figure Associations 2024
Set type: pathway
Association: protein-pathway associations extracted from figures in published literature
Measurement: association by literature curation

Genes (16):
- ADAM17 (ADAM metallopeptidase domain 17)
- APC (APC regulator of Wnt signaling pathway)
- BAD (BCL2 associated agonist of cell death)
- CCND1 (cyclin D1)
- CDX2 (caudal type homeobox 2)
- CTNNB1 (catenin beta 1)
- EPCAM (epithelial cell adhesion molecule)
- FHL2 (four and a half LIM domains 2)
- GSK3B (glycogen synthase kinase 3 beta)
- IGF2 (insulin like growth factor 2)
- IGF2R (insulin like growth factor 2 receptor)
- LEF1 (lymphoid enhancer binding factor 1)
- MTOR (mechanistic target of rapamycin kinase)
- PTEN (phosphatase and tensin homolog)
- STAT3 (signal transducer and activator of transcription 3)
- TERT (telomerase reverse transcriptase)

Gene set: PMC3116244__F1
Signaling Pathways Altered in Hepatic Cancer Stem Cells (Pathway Figure Optical Character Recognition, )
Study: PMC3116244
Link: https://pfocr.wikipathways.org/figures/PMC3116244__F1.html
